Disease: polydactyly
Species: Mus musculus
Database: Rat Genome Database disease ontology annotations
Description: A physical disorder that is characterized by the presence of more than five fingers per hand or five toes per foot.
Identifier: DOID:1148
Synonyms: hyperdactyly; polydactylia; polydactylias; polydactylies; polydactylism
Parent terms: is a physical disorder; is a Congenital Limb Deformities
Child terms with annotated genes: asphyxiating thoracic dystrophy (44); hydrolethalus syndrome (2); Desbuquois dysplasia (2); Meckel syndrome 4 (2); Meckel syndrome 13 (1); Culler-Jones syndrome (1); holoprosencephaly 9 (5); McKusick-Kaufman syndrome (1); hypoplastic or aplastic tibia with polydactyly (2); syndactyly type 4 (2); CHITAYAT SYNDROME (1); Synpolydactyly 2 (1); Megalencephaly-Polymicrogyria-Polydactyly-Hydrocephalus Syndrome (5); Postaxial Polydactyly (29); Preaxial Polydactyly (13); Brachyphalangy, Polydactyly, and Tibial Aplasia/Hypoplasia (1); Santos Syndrome (1); Crossed Polydactyly, Type I (1); Split-Foot Malformation with Mesoaxial Polydactyly (1); Pallister-Hall syndrome (2)
Evidence codes: IAGP association of genotype and phenotype; IEP expression pattern; IGI genetic interaction; IMP mutant phenotype; ISO sequence orthology

Genes annotated directly (44):
- 2700049A03Rik (RIKEN cDNA 2700049A03 gene): ISO from CTD PMID:15554946
- Alx4 (aristaless-like homeobox 4): ISO from CTD PMID:9847249
- Armc9 (armadillo repeat containing 9): ISO from ClinVar PMID:17576681
- Bbs2 (Bardet-Biedl syndrome 2): ISO from ClinVar PMID:11285252
- Brca2 (breast cancer 2, early onset): ISO from ClinVar PMID:20104584
- Cc2d2a (coiled-coil and C2 domain containing 2A): ISO from ClinVar PMID:19466712
- Ccnd2 (cyclin D2): ISO from ClinVar PMID:25741868
- Cep290 (centrosomal protein 290): ISO from ClinVar PMID:16682970
- Chat (choline O-acetyltransferase): ISO from ClinVar PMID:25741868
- Cibar1 (CBY1 interacting BAR domain containing 1): IAGP from MouseDO
- Crebbp (CREB binding protein): ISO from ClinVar PMID:25741868
- Depdc5 (DEP domain containing 5): ISO from ClinVar PMID:25741868
- Dync2h1 (dynein cytoplasmic 2 heavy chain 1): ISO from ClinVar PMID:19361615
- Dync2li1 (dynein cytoplasmic 2 light intermediate chain 1): ISO from ClinVar PMID:26077881
- Ercc2 (excision repair cross-complementing rodent repair deficiency, complementation group 2): ISO from ClinVar PMID:25741868
- Evc (EvC ciliary complex subunit 1): ISO from ClinVar PMID:25741868
- Gba1 (glucosylceramidase beta 1): ISO from ClinVar PMID:10079102
- Gli3 (GLI-Kruppel family member GLI3): IAGP PMID:10051311; IEP PMID:14597572; IMP PMID:17266131; 3 more
- Greb1l (growth regulation by estrogen in breast cancer-like): ISO from ClinVar PMID:25741868
- Hoxd13 (homeobox D13): IGI PMID:17266131; ISO from ClinVar PMID:22233338
- Ift54 (intraflagellar transport 54): ISO from ClinVar PMID:25741868
- Ift57 (intraflagellar transport 57): ISO from ClinVar PMID:25741868
- Ift80 (intraflagellar transport 80): ISO from CTD PMID:17468754
- Ift88 (intraflagellar transport 88): ISO from CTD PMID:12701101
- Kif3a (kinesin family member 3A): ISO from CTD PMID:17698054
- Kmt2a (lysine (K)-specific methyltransferase 2A): ISO from ClinVar PMID:22795537
- Ltbp1 (latent transforming growth factor beta binding protein 1): ISO from ClinVar PMID:25741868
- Mipol1 (mirror-image polydactyly 1): ISO from CTD PMID:11954550
- Mks1 (MKS transition zone complex subunit 1): ISO from ClinVar PMID:24886560
- Naa15 (N(alpha)-acetyltransferase 15, NatA auxiliary subunit): ISO from ClinVar PMID:25741868
- Prkaca (protein kinase, cAMP dependent, catalytic, alpha): ISO from ClinVar PMID:25741868
- Pten (phosphatase and tensin homolog): ISO from CTD PMID:17427195
- Rab23 (RAB23, member RAS oncogene family): ISO from ClinVar PMID:25741868
- Rhoa (ras homolog family member A): ISO from ClinVar PMID:25741868
- Setd5 (SET domain containing 5): ISO from ClinVar PMID:25741868
- Shh (sonic hedgehog signaling molecule): IEP PMID:10021368; IEP PMID:14597572; ISO PMID:22903933
- Smad6 (SMAD family member 6): ISO from ClinVar PMID:28492532
- Tlk2 (tousled-like kinase 2 (Arabidopsis)): ISO from ClinVar PMID:25741868
- Tmem67 (transmembrane protein 67): ISO from ClinVar PMID:18414213
- Trp63 (transformation related protein 63): ISO from ClinVar PMID:16691622
- Tubd1 (tubulin, delta 1): ISO from ClinVar PMID:25741868
- Wdr35 (WD repeat domain 35): ISO from ClinVar PMID:25741868
- Wnt10b (WNT family member 10B): ISO from ClinVar PMID:25741868
- Zbtb16 (zinc finger and BTB domain containing 16): ISO PMID:19191224

Genes annotated directly: ISO from ClinVar (5):
Etv2, Fam98c, Tbx1, Prps1, Tmem17

Further genes annotated to more specific terms (82):
2210408I21Rik, 4933427D14Rik, Akt3, Amer1, Atrx, Axin2, Bag3, Bbs12, Bcl11a, C2cd3, Camk2b, Cant1, Cep120, Cilk1, Col2a1, Dync1h1, Dync2i1, Dync2i2, Dynlt2b, Efcab7, Efnb1, Ep300, Erf, Evc2, Fbln1,
Fbn2, Fgf4, Fgfr3, Flvcr1, Fuz, Gatad2b, Gli1, Gli2, Grk2, Hdac2, Hmgb1, Hoxa13, Hyls1, Ift140, Ift172, Ift43, Ift52, Ift74, Ift81, Intu, Iqce, Kif1a, Kif24, Kif7, Krtcap3,
Lama1, Lbr, Lmbr1, Map3k20, Max, Mkks, Mycn, Nek1, Ofd1, Ogt, Pde6d, Pik3ca, Pik3r2, Pkd2, Pomt2, Rab34, Rad51, Rpgrip1l, Sbds, Scn1b, Sltm, Smarcad1, Sos1, Tmem107, Tmem218,
Ttc21b, Usp9x, Wdr19, Wnt7a, Xylt1, Zeb2, Zic3
